Organism: Caenorhabditis elegans
Source: Gene Ontology annotations
Aspect: molecular function
Evidence codes: EXP inferred from experiment; IBA biological aspect of ancestor; IEA electronic annotation; ISS sequence or structural similarity

Genes annotated directly (5):
- crn-1 (Flap endonuclease 1): enables, IBA; IEA
- xrn-1 (5'-3' exoribonuclease 1): enables, IEA
- fan-1 (Fanconi-associated nuclease;Fanconi-associated nuclease 1 homolog): enables, IBA
- eol-1 (Decapping nuclease): enables, ISS PMID:25274815
- xrn-2 (5'-3' exoribonuclease 2 homolog): enables, ISS; IEA

Complexes and other annotated entities (1):
- xtbd-paxt-1 complex: enables, EXP PMID:24462208

Further genes annotated to more specific terms (4):
- exo-1
- C27H6.9
- mrt-1
- cpsf-3 (Cleavage and polyadenylation specificity factor subunit 3)

GO term: 5'-3' exonuclease activity
Catalysis of the hydrolysis of ester linkages within nucleic acids by removing nucleotide residues from the 5' end.
Identifier: GO:0008409
Parent terms: is a exonuclease activity
Child terms with annotated genes: 5'-3' RNA exonuclease activity (3); 5'-3' DNA exonuclease activity (3)
